Organism: Caenorhabditis elegans
Source: WormCat

Genes (4):
- dlk-1 (Mitogen-activated protein kinase kinase kinase dlk-1)
- kgb-2 (Stress-activated protein kinase JNK)
- pmk-3 (Mitogen-activated protein kinase pmk-3;mitogen-activated protein kinase)
- zak-1 (Mitogen-activated protein kinase kinase kinase zak-1)

Category: Stress response: signaling
